negative regulation of macromolecule metabolic process (GO:0010605)
Drosophila melanogaster, FlyEnrichr library GO Biological Process 2018

Set type: genes annotated to a Gene Ontology biological process

Genes (72):
- Achl (Achilles)
- ash2 (absent, small, or homeotic discs 2)
- br (broad)
- brat (brain tumor)
- Brd8 (Bromodomain containing 8)
- brk (brinker)
- dac (dachshund)
- dl (dorsal)
- Dll (Distal-less)
- dom (domino)
- dpn (deadpan)
- dpp (decapentaplegic)
- Dr (Drop)
- E(spl)m8-HLH (Enhancer of split m8, helix-loop-helix)
- east (enhanced adult sensory threshold)
- Egfr (Epidermal growth factor receptor)
- elB (elbow B)
- en (engrailed)
- erm (earmuff)
- Fsn (F-box synaptic protein)
- ft (fat)
- GATAe (GATAe)
- HDAC1 (Histone deacetylase 1)
- HGTX (HGTX)
- hiw (highwire)
- ind (intermediate neuroblasts defective)
- Kr (Kruppel)
- l(3)mbt (lethal (3) malignant brain tumor)
- Mad (Mothers against dpp)
- mid (midline)
- N (Notch)
- Nab2 (Nuclear polyadenosine RNA-binding 2)
- noc (no ocelli)
- numb (numb)
- Pc (Polycomb)
- pho (pleiohomeotic)
- pros (prospero)
- put (punt)
- Ras85D (Ras oncogene at 85D)
- Rbf (Retinoblastoma-family protein)
- rept (reptin)
- rho (rhomboid)
- scw (screw)
- Sec13 (Secretory 13)
- Sec5 (Secretory 5)
- Sfmbt (Scm-related gene containing four mbt domains)
- SMC1 (Structural maintenance of chromosomes 1)
- Smurf (SMAD specific E3 ubiquitin protein ligase)
- Smyd4-1 (SET and MYND domain containing, class 4, member 1)
- Smyd4-2 (SET and MYND domain containing, class 4, member 2)
- Smyd4-3 (SET and MYND domain containing, class 4, member 3)
- Smyd4-4 (SET and MYND domain containing, class 4, member 4)
- SmydA-1 (SET and MYND domain containing, arthropod-specific, member 1)
- SmydA-2 (SET and MYND domain containing, arthropod-specific, member 2)
- SmydA-4 (SET and MYND domain containing, arthropod-specific, member 4)
- SmydA-5 (SET and MYND domain containing, arthropod-specific, member 5)
- SmydA-6 (SET and MYND domain containing, arthropod-specific, member 6)
- SmydA-8 (SET and MYND domain containing, arthropod-specific, member 8)
- SmydA-9 (SET and MYND domain containing, arthropod-specific, member 9)
- sna (snail)
- spi (spitz)
- srw (shrew)
- Tis11 (Tis11 zinc finger protein)
- tkv (thickveins)
- tld (tolloid)
- tok (tolkin)
- tsg (twisted gastrulation)
- twi (twist)
- Vdup1 (Vitamin D[[3]] up-regulated protein 1)
- vnd (ventral nervous system defective)
- YL-1 (YL-1)
- zen (zerknullt)
